Gene set: Ocular albinism with congenital sensorineural deafness ORPHA:352740
Species: Homo sapiens
Database: Enrichr library Orphanet Augmented 2021
Set type: genes associated with a disease
Resource: http://www.orphadata.org/

Genes (100):
- AADACL2 (arylacetamide deacetylase like 2)
- ABCB5 (ATP binding cassette subfamily B member 5)
- ABL2 (ABL proto-oncogene 2, non-receptor tyrosine kinase)
- AFAP1L1 (actin filament associated protein 1 like 1)
- APOD (apolipoprotein D)
- ASAH1 (N-acylsphingosine amidohydrolase 1)
- ASPH (aspartate beta-hydroxylase)
- BCAP29 (B cell receptor associated protein 29)
- BICC1 (BicC family RNA binding protein 1)
- BIRC7 (baculoviral IAP repeat containing 7)
- BNC2 (basonuclin zinc finger protein 2)
- C10orf90 (chromosome 10 open reading frame 90)
- CAV2 (caveolin 2)
- CBX3P7 (CBX3 pseudogene 7)
- CD109 (CD109 molecule)
- CDH19 (cadherin 19)
- CLIP1 (CAP-Gly domain containing linker protein 1)
- COL15A1 (collagen type XV alpha 1 chain)
- CPED1 (cadherin like and PC-esterase domain containing 1)
- CPM (carboxypeptidase M)
- CSPG4 (chondroitin sulfate proteoglycan 4)
- DAB2 (DAB adaptor protein 2)
- DCT (dopachrome tautomerase)
- DLC1 (DLC1 Rho GTPase activating protein)
- DSTYK (dual serine/threonine and tyrosine protein kinase)
- ECM1 (extracellular matrix protein 1)
- EMP1 (epithelial membrane protein 1)
- ENTHD1 (ENTH domain containing 1)
- EVI5 (ecotropic viral integration site 5)
- FAM114A1 (family with sequence similarity 114 member A1)
- FLG (filaggrin)
- FLG2 (filaggrin 2)
- FMN1 (formin 1)
- FRG2DP (FSHD region gene 2 family member D, pseudogene)
- GPNMB (glycoprotein nmb)
- GSN (gelsolin)
- H1-9P (H1.9 linker histone, pseudogene)
- HMCN1 (hemicentin 1)
- IRX6 (iroquois homeobox 6)
- ITPRIPL2 (ITPRIP like 2)
- KIF13A (kinesin family member 13A)
- KIFC3 (kinesin family member C3)
- KPLCE (KPRP N-terminal and LCE C-terminal like protein)
- KRT27 (keratin 27)
- LAMA4 (laminin subunit alpha 4)
- LCE1A (late cornified envelope 1A)
- LCE2A (late cornified envelope 2A)
- LCE2B (late cornified envelope 2B)
- LCE2C (late cornified envelope 2C)
- LCE2D (late cornified envelope 2D)
- LCE6A (late cornified envelope 6A)
- LEPROT (leptin receptor overlapping transcript)
- LHFPL2 (LHFPL tetraspan subfamily member 2)
- LRP12 (LDL receptor related protein 12)
- MCOLN3 (mucolipin TRP cation channel 3)
- MITF (melanocyte inducing transcription factor)
- MLANA (melan-A)
- MYO10 (myosin X)
- NFE2L2 (NFE2 like bZIP transcription factor 2)
- NRP2 (neuropilin 2)
- NUPR1 (nuclear protein 1, transcriptional regulator)
- OSBPL1A (oxysterol binding protein like 1A)
- OSTM1 (osteoclastogenesis associated transmembrane protein 1)
- PAX3 (paired box 3)
- PLA2G4A (phospholipase A2 group IVA)
- PLD1 (phospholipase D1)
- PMEL (premelanosome protein)
- PMP22 (peripheral myelin protein 22)
- PNLIPRP3 (pancreatic lipase related protein 3)
- PPP2R3A (protein phosphatase 2 regulatory subunit B''alpha)
- PROS1 (protein S)
- RASAL2 (RAS protein activator like 2)
- RIN2 (Ras and Rab interactor 2)
- RNF217 (ring finger protein 217)
- ROPN1 (rhophilin associated tail protein 1)
- SASH1 (SAM and SH3 domain containing 1)
- SEMA3C (semaphorin 3C)
- SGK1 (serum/glucocorticoid regulated kinase 1)
- SH3TC2 (SH3 domain and tetratricopeptide repeats 2)
- SHC4 (SHC adaptor protein 4)
- SLC24A5 (solute carrier family 24 member 5)
- SLC38A6 (solute carrier family 38 member 6)
- SLC45A2 (solute carrier family 45 member 2)
- SOX10 (SRY-box transcription factor 10)
- ST3GAL6 (ST3 beta-galactoside alpha-2,3-sialyltransferase 6)
- STK32A (serine/threonine kinase 32A)
- SYT14P1 (synaptotagmin 14 pseudogene 1)
- TIMP3 (TIMP metallopeptidase inhibitor 3)
- TNS1 (tensin 1)
- TNS3 (tensin 3)
- TRIM51 (tripartite motif-containing 51)
- TRIM63 (tripartite motif containing 63)
- TRPM1 (transient receptor potential cation channel subfamily M member 1)
- TSPAN10 (tetraspanin 10)
- TYR (tyrosinase)
- TYRP1 (tyrosinase related protein 1)
- UGGT2 (UDP-glucose glycoprotein glucosyltransferase 2)
- ZC3H12C (zinc finger CCCH-type containing 12C)
- ZFYVE16 (zinc finger FYVE-type containing 16)
- ZYG11AP1 (zyg-11 family member A, cell cycle regulator pseudogene 1)
